decreased RNA catabolic process during vegetative growth
Schizosaccharomyces pombe, PomBase single-locus phenotype annotations

A cellular process phenotype observed in the vegetative growth phase of the life cycle in which the occurrence of an RNA catabolic process is decreased.

Identifier: FYPO:0002137
Synonyms: decreased RNA breakdown during vegetative growth; decreased RNA catabolism during vegetative growth; decreased RNA degradation during vegetative growth; reduced RNA catabolic process during vegetative growth
Parent terms: is a abnormal RNA catabolic process during vegetative growth; is a decreased RNA catabolic process
Child terms with annotated genes: decreased degradation of DSR-containing RNA (4); decreased small RNA degradation (2)

Genes whose perturbation gives this phenotype (10):
- arz1 (armadillo repeat-containing zfs1 target protein 1): arz1-B2 (nucleotide_mutation, Overexpression, transcript expression level) PMID:18042546; arz1-B1 (nucleotide_mutation, Overexpression, transcript expression level) PMID:18042546; arz1-MuB (nucleotide_mutation, Overexpression, transcript expression level) PMID:18042546
- dri1 (RNA-binding protein involved in heterochromatin assembly Dri1): dri1delta (deletion, Other) PMID:25375137
- nrd1 (RNA-binding protein Nrd1): nrd1+ (wild_type, Overexpression, cell growth assay) PMID:19279143
- pab2 (poly(A)-binding protein Pab2): pab2delta (deletion, Other) PMID:25375137
- pek1 (MAP kinase kinase Pek1): pek1-DD (amino_acid_mutation, Not assayed or wild type, transcript expression level) PMID:12931193
- pmk1 (MAP kinase Pmk1): pmk1delta (deletion, transcript expression level) PMID:19279143
- red1 (protein Red1): red1delta (deletion, Other) PMID:25375137
- rpm1 (3' ssRNA-specific 3'-to-5' exonuclease): rpm1delta (deletion, Other) PMID:25375137
- scw1 (RNA-binding protein Scw1): scw1delta (deletion, Other) PMID:25375137
- zfs1 (zinc finger protein): zfs1delta (deletion, transcript expression level) PMID:22907753; zfs1delta (deletion, transcript expression level) PMID:18042546; zfs1delta (deletion, Other) PMID:25375137

Further genes annotated to more specific terms (5):
- rae1 (nucleoporin Rae1)
- cid14 (TRAMP complex poly(A) polymerase subunit Cid14)
- npp106 (nucleoporin Npp106)
- cid16 (poly(A) polymerase Cid16)
- red5 (zinc finger CCCH domain-containing protein)
